# GOBP_RIBOSOME_ASSOCIATED_UBIQUITIN_DEPENDENT_PROTEIN_CATABOLIC_PROCESS

Organism: Mus musculus
Source: MSigDB 2026.2.Mm, GO biological process

ribosome-associated ubiquitin-dependent protein catabolic process

Members (11):
- Abce1 (ATP-binding cassette, sub-family E member 1)
- Ascc2 (activating signal cointegrator 1 complex subunit 2)
- Ascc3 (activating signal cointegrator 1 complex subunit 3)
- Ltn1 (listerin E3 ubiquitin protein ligase 1)
- Nemf (nuclear export mediator factor)
- Riok3 (RIO kinase 3)
- Rnf10 (ring finger protein 10)
- Trip4 (thyroid hormone receptor interactor 4)
- Usp10 (ubiquitin specific peptidase 10)
- Zfp574 (zinc finger protein 574)
- Zfp598 (zinc finger protein 598)

Exact source: GO:1990116
